Organism: Homo sapiens
Source: singleCellBase
Tissue: Lung

Markers, PMID 29988129 (13):
WFDC2, SCGB3A2, CP, MUC5B, PIGR, CXCL1, SCGB1A1, TSPAN8, TMEM45A, BPIFB1, LTF, SAA2, SCGB3A1

Markers, PMID 30359271 (1):
- SCGB1A1 (secretoglobin family 1A member 1)

Markers, PMID 31221805 (2):
SCGB3A2 SCGB1A1

Markers, PMID 31405848 (1):
SCGB3A2

Markers, PMID 32479746 (1):
- SCGB1A1 (secretoglobin family 1A member 1)

Markers, PMID 32671793 (7):
SCGB3A1, MSMB, TSPAN8, BPIFB1, MUC5B, CXCL6, SCGB1A1

Markers, PMID 32109386 (41):
ADGRF1 ANXA1 APOBEC3A ASS1 C15or C19orf33 CEACAM6 CYP2F1 ELF3 FAM3D FUT3 GABRP IGF2 KRT19 KRT4 KRT7 LCN2 LGALS3 LSP1 LYPD2 MSLN MUC20 MUC4 PDE4C PLAC8
RHOV S100A6 S100A9 S100P SCGB1A1 SERPINB2 SERPINB3 SLC16A9 SLPI TACSTD2 TCN1 TFF3 TNNT3 UPK1B VMO1 WFDC2

Cell type: Club cells, Lung
Subtypes: Club-like cells
Papers: Phenotype molding of stromal cells in the lung tumor microenvironment | FBXO18 promotes cell proliferation through activation of Akt in lung adenocarcinoma cells | Proliferating SPP1/MERTK-expressing macrophages in idiopathic pulmonary fibrosis | Single-cell analysis reveals fibroblast heterogeneity and myofibroblasts in systemic sclerosis-associated interstitial lung disease | Host-Viral Infection Maps Reveal Signatures of Severe COVID-19 Patients
